Kinase: EPHB3 (EPH receptor B3)
Organism: Homo sapiens
Source: PTMsigDB
Category: kinase substrate sites from in vitro kinase-to-phosphosite screens

Substrates and sites (79):
- TJP1 (tight junction protein 1): Y986
- HDLBP (high density lipoprotein binding protein): Y40
- USP9X (ubiquitin specific peptidase 9 X-linked): Y2556
- EIF4A3 (eukaryotic translation initiation factor 4A3): Y155
- RANBP3 (RAN binding protein 3): Y47
- H2BC13 (H2B clustered histone 13): Y38
- G6PD (glucose-6-phosphate dehydrogenase): Y112
- PAWR (pro-apoptotic WT1 regulator): Y177
- PGRMC2 (progesterone receptor membrane component 2): Y210
- E9PLY5: Y23
- CDC5L (cell division cycle 5 like): Y511
- GIT1 (GIT ArfGAP 1): Y383
- SSRP1 (structure specific recognition protein 1): Y441
- CDK6 (cyclin dependent kinase 6): Y24
- DYNC1LI2 (dynein cytoplasmic 1 light intermediate chain 2): Y107
- RRM1 (ribonucleotide reductase catalytic subunit M1): Y232
- PGM1 (phosphoglucomutase 1): Y353
- TXNRD1 (thioredoxin reductase 1): Y277; Y163
- ANP32A (acidic nuclear phosphoprotein 32 family member A): Y148
- CAP1 (cyclase associated actin cytoskeleton regulatory protein 1): Y43
- RPL18A (ribosomal protein L18a): Y63
- ARHGEF10 (Rho guanine nucleotide exchange factor 10): Y1244
- VIM (vimentin): Y53; Y61
- SPTLC2 (serine palmitoyltransferase long chain base subunit 2): Y557
- SDC1 (syndecan 1): Y309
- HSPA8 (heat shock protein family A (Hsp70) member 8): Y431
- GYG1 (glycogenin 1): Y315
- SLC1A5 (solute carrier family 1 member 5): Y296
- RAB7A (RAB7A, member RAS oncogene family): Y183
- ACTN1 (actinin alpha 1): Y4; Y12
- PPIP5K1 (diphosphoinositol pentakisphosphate kinase 1): Y267
- LPP (LIM domain containing preferred translocation partner in lipoma): Y296; Y297
- CTPS1 (CTP synthase 1): Y94
- AIP (AHR interacting HSP90 co-chaperone): Y203
- INPPL1 (inositol polyphosphate phosphatase like 1): Y1135
- RPS10 (ribosomal protein S10): Y82
- TRIP6 (thyroid hormone receptor interactor 6): Y123
- LMNA (lamin A/C): Y45
- TBL1XR1 (TBL1X/Y related 1): Y446
- EPHB3 (EPH receptor B3): Y792; Y600; Y608; Y614; Y754
- CCT4 (chaperonin containing TCP1 subunit 4): Y449
- H1-4 (H1.4 linker histone, cluster member): Y71
- GBE1 (1,4-alpha-glucan branching enzyme 1): Y200
- AMPD2 (adenosine monophosphate deaminase 2): Y116
- CNOT12 (CCR4-NOT transcription complex subunit 12): Y897
- RBM17 (RNA binding motif protein 17): Y214
- SMARCA5 (SNF2 related chromatin remodeling ATPase 5): Y742
- UFD1 (ubiquitin recognition factor in ER associated degradation 1): Y261
- GSR (glutathione-disulfide reductase): Y289
- FLNB (filamin B): Y2322
- HNRNPUL1 (heterogeneous nuclear ribonucleoprotein U like 1): Y68
- ACP1 (acid phosphatase 1): Y143
- TTC1 (tetratricopeptide repeat domain 1): Y280
- RAB1B (RAB1B, member RAS oncogene family): Y5
- Q6ZSR9: Y28
- CHMP5 (charged multivesicular body protein 5): Y94
- TPP2 (tripeptidyl peptidase 2): Y873
- BAIAP2L1 (BAR/IMD domain containing adaptor protein 2 like 1): Y380
- CAMSAP2 (calmodulin regulated spectrin associated protein family member 2): Y634
- PPP5C (protein phosphatase 5 catalytic subunit): Y119
- FLNA (filamin A): Y1519; Y1308; Y2371
- SHMT2 (serine hydroxymethyltransferase 2): Y207
- DLG1 (discs large MAGUK scaffold protein 1): Y709
- DPYSL2 (dihydropyrimidinase like 2): Y499
- PPFIBP1 (PPFIB scaffold protein 1): Y798
- EML4 (EMAP like 4): Y226
- EPHB4 (EPH receptor B4): Y590; Y596
- NPM1 (nucleophosmin 1): Y67
- PPP1R11 (protein phosphatase 1 regulatory inhibitor subunit 11): Y64
- MATR3 (matrin 3): Y250
- CTNND1 (catenin delta 1): Y217; Y296; Y302
- GARS1 (glycyl-tRNA synthetase 1): Y453
- DBN1 (drebrin 1): Y163
- YRDC (yrdC N6-threonylcarbamoyltransferase domain containing): Y278
- SPART (spartin): Y628
- TOM1 (target of myb1 membrane trafficking protein): Y341
- PSMC1 (proteasome 26S subunit, ATPase 1): Y439
- RPL4 (ribosomal protein L4): Y264
- EIF3L (eukaryotic translation initiation factor 3 subunit L): Y36
